Organism: Homo sapiens
Source: DisGeNET, all sources
Class: Congenital Abnormality

Score 0.3 or more (3):
COL4A1, FOXC1, PITX2

Score 0.1 to 0.3 (1):
JAG1

Score below 0.1, mostly text-mined (3):
- FGFR2 (fibroblast growth factor receptor 2)
- FOXC2 (forkhead box C2)
- PTPN11 (protein tyrosine phosphatase non-receptor type 11)

Disease: Axenfeld anomaly (disorder)
UMLS: C0266548
